GO term: protein deglycation
Species: Homo sapiens
Database: Gene Ontology annotations
Description: The removal of a sugar or dicarbonyl from a glycated protein.
Identifier: GO:0036525
Parent terms: is a protein repair; is a protein modification process
Aspect: biological process
Evidence codes: IBA biological aspect of ancestor; IDA direct assay

Genes annotated directly (2):
- FN3KRP (fructosamine 3 kinase related protein): involved in, IBA
- FN3K (fructosamine 3 kinase): involved in, IDA PMID:11522682; IDA PMID:11975663; IBA
